GO term: histone H2AXY142 phosphatase activity
Species: Sus scrofa
Database: Gene Ontology annotations
Description: Catalysis of the reaction: histone H2AX tyrosine phosphate (position 142) + H2O = histone H2AX tyrosine (position 142) + phosphate.
Identifier: GO:0140793
Synonyms: histone H2-Y142 phosphatase activity; histone tyrosine phosphatase activity (H2-Y142 specific)
Parent terms: is a histone phosphatase activity
Aspect: molecular function
Evidence codes: IEA electronic annotation

Genes annotated directly (3):
- EYA3 (EYA transcriptional coactivator and phosphatase 3): enables, IEA
- EYA1 (EYA transcriptional coactivator and phosphatase 1): enables, IEA
- EYA2 (EYA transcriptional coactivator and phosphatase 2): enables, IEA
